Gene list: Tracheoesophageal fistula
Species: Homo sapiens
Database: Enrichr library Rare Diseases AutoRIF ARCHS4 Predictions
Set type: genes associated with a disease
Resource: https://amp.pharm.mssm.edu/geneshot/

Genes (200):
STEAP3 EPB41L2 H6PD GIPC1 ATXN7L3 ATN1 CENPB GANAB GLUD1 SRCAP P4HB SMG5 EPHX1 U2AF2 TRAF7 ACIN1 NUCB1 LMNB2 EPS8L2 CERS2 NEURL4 GTF3C1 DVL3 SLC4A2 TFE3
LAMP1 SLC38A10 PLXNB2 STRN4 NECTIN2 RXRA CLPTM1 RAB35 SLC39A14 GAK USP19 SEC16B KIF1C SLC12A4 TMEM63B DHX37 PLCB3 PNPLA6 ZC3H7B EPHB4 KHNYN NDST1 MOGS SORBS3 ATP1A1
HTT SEPTIN9 PRKCSH HDLBP PCNX3 PKD1P1 PACSIN2 PLXNB1 SKI HCFC1 TBC1D9B SCRIB SEC61A1 ERF AP3D1 CDC42BPB ESRRA EIF4G1 NOP9 PRRC2B KHSRP GNB2 BOK REXO1 CD81
UPF1 TRIM28 SH3PXD2A LRP5 PRPF8 MYO1D MYH9 SBF1 ARFGAP1 MINK1 CGN FBXL19 AKT1S1 PPP1R12C BAG6 LSR INTS1 ZDHHC5 SEC16A SLC39A7 BTBD2 RRBP1 CNOT12 PHRF1 SRRM2
HNF4A ANAPC2 INPPL1 SNX33 HNRNPUL1 C4A SLC27A4 CAPN15 RNF40 DIDO1 RP11-958N24.1 ARHGEF10L ZNF768 ARHGEF16 AKT1 CIC ACTN4 SCAF1 PRRC2A CDC42EP1 ARHGEF11 VAV2 KDM5C RAD23B NR1I2
MYH14 HNRNPL SYMPK CARM1 MLEC TAOK2 PTBP1 NACC1 GPR107 SDF4 CTNNA1 TM9SF4 ZNF664 CEP170B CLUH ATRN SUPT6H ARHGAP35 SELENOP TMEM250 GATAD2A DVL1 MYO1C IL13RA1 MST1
GCN1 PTPN23 NFE2L1 EPAS1 ABL1 CHERP CFB ALDH4A1 CTNND1 LAMB2 KIAA2013 NPLOC4 NOMO1 ANKRD52 MGAT4B PRR12 NCOR2 TJP2 GAA NIBAN2 DAG1 PBX2 PCK2 SHB TMEM259
NELFB PCYT2 RUSF1 ATXN2L DNM2 CCAR2 LASP1 POR APH1A SNRNP70 ZSWIM8 DAB2IP GNA11 SENP3 BCAR1 ZNF865 CHMP4B INF2 NUMA1 COL18A1 MPRIP RPTOR OGFR SURF4 SPTBN1
